Set: Thylakoid
Species: Homo sapiens
Database: Harmonizome dataset COMPARTMENTS Text-mining Protein Localization Evidence Scores 2025
Description: A membranous cellular structure that bears the photosynthetic pigments in plants, algae, and cyanobacteria. In cyanobacteria thylakoids are of various shapes and are attached to, or continuous with, the plasma membrane. In eukaryotes they are flattened, membrane-bounded disk-like structures located in the chloroplasts; in the chloroplasts of higher plants the thylakoids form dense stacks called grana. Isolated thylakoid preparations can carry out photosynthetic electron transport and the associated phosphorylation. (Gene Ontology, GO_0009579)
Link: http://amigo.geneontology.org/amigo/term/GO:0009579
Set type: cellular component
Association: protein-cellular component associations from automated text-mining of biomedical literature
Measurement: association by text-mining

Genes (1000):
BFSP2, GLIS3, YME1L1, CYP26A1, MYB, TRO, GPR152, APEX1, CLPP, PRODH, PCDHB16, PCDHGA5, ZNF346, HSPA4, ALDH18A1, MN1, PCDHB11, SFRP4, TYRP1, PRH1, HBS1L, PRH2, CYP24A1, HPGDS, FDXR,
HSPD1, GDPGP1, FDX1, GSR, RHOD, FBF1, HSP90AA1, HSP90AB1, CRY1, PXDNL, PXDN, PPOX, RPIA, GAPDH, PPP3R2, PAF1, ATP4A, SNRK, ATP12A, TKT, GGPS1, SP100, HSPB6, CYCS, TKTL1,
DET1, CALM3, UQCRFS1, GLUL, TCF15, TKTL2, SMAD4, SRP54, CRY2, CALML3, GLRX, RPS2, RPE, MTERF1, CALML6, CALML4, CALML5, ADCY10, HSPA6, HAO1, SLC11A1, GPX7, FDX2, BCKDHA, GPX5,
GPX2, TPI1, PPA1, OXA1L, GPX3, LOC102724560, GPX6, NOC2L, ALAD, GPX8, UGP2, MB, RPEL1, CHORDC1, CLPS, CPOX, ZBTB25, MED4, HPD, HSPE1, TSPO, EEF1A1, DNPH1, EBF3, ADH5,
UROD, SLCO6A1, GLO1, LOX, H6PD, EEF1A2, MT1E, PGK2, PSMD5, ACOX1, CRYZ, GOLPH3, CYB5A, FDFT1, CLPB, DHRS2, SRI, NIT2, CYB5B, PPIG, SLC4A7, BCAT1, DNAH8, PGK1, PSCA,
HMBS, GPKOW, EBF1, DGAT1, SHMT1, MYC, NFYB, CA5A, AMY2B, RPS16, ATP5IF1, FBP1, LPO, OPHN1, CA3, GUSB, AMY1B, MDH2, GRPEL1, MATK, SCD, ASMT, SLC26A2, CHRDL2, AMY2A,
FECH, DNAJB1, ACO2, AANAT, TNFRSF11A, KLK15, MIOX, SLC25A1, CBX8, BBX, PIF1, CA6, TGFBI, SKP1, PLPP6, EBF2, ACO1, CA7, ACSL6, NFYA, UGT3A2, CYP1A2, CTRB1, IGSF9, UGT3A1,
CTRB2, TBL1X, ICE1, GABARAPL2, PCNX4, ALDH5A1, MAPK6, ACSL1, FKBP2, AGO1, PKM, NOA1, CIRBP, FBXO2, GABARAPL1, CA14, NFYC, CA13, FDPS, BBOX1, NDUFAF3, NFU1, CA5B, LACC1, UGDH,
ATAT1, ALDH4A1, TWIST1, TALDO1, EBF4, RPS15, FRZB, CA8, MTR, ATP5F1E, ANXA8L1, TMEM165, SLC35A2, RAP2A, ACLY, MYBPH, RAD51, CS, TP53INP1, MAPK4, SFTPA1, SLC6A8, DNAL1, AP4M1, SHMT2,
HTRA1, GET3, PAPSS1, CHRM2, MAT1A, MBOAT2, DDB1, R3HCC1L, RPL12, PHGDH, AHCY, CA1, ABI3, NAA15, TAC4, ATOX1, CPA1, TFF3, ISYNA1, RPS19, TRIT1, KAT6B, LINS1, CD151, SYCP2,
POTEF, LSM4, CAMTA2, RANGRF, CA2, H2AC19, LGALS4, HLA-DRB5, PNLIP, SRMS, SLC31A2, TXK, TBX22, SLC25A21, CHD7, PGP, FAR1, GBE1, ASNS, RPS8, H2BC21, CA12, CA4, GLYATL1, H2AC20,
VCP, ZKSCAN7, CTDSPL, COPRS, COMT, PLAC8, GSTM1, GLDC, NFS1, SAMM50, DLL3, RNPEP, AMT, GFM1, PROC, OAT, PAPSS2, TFAP2A, NIFK, CPA2, RPL22, FHDC1, MRRF, DICER1, CACNA1A,
INS, EARS2, ZNF77, DHX9, PGLS, FRK, KDELR1, HMOX1, HSPA8, EPHA2, BCO1, AZIN2, TXNL4B, RPL36, BIN2, CALR, CIAO3, C4A, EDF1, AGO4, PFKM, GET1, IDH1, HMGCR, BTN3A3,
SLC35B2, NADK, TYR, CDC5L, IDH2, TSTD1, OGDH, SPX, RPL32, PCSK5, LDLR, SLC50A1, RPL4, ARHGEF4, SHROOM2, ANXA4, IDI2, PIK3C2A, DGAT2, ACE, HMGA1, RPLP2, NPR1, RPL14, TBP,
VDAC1, RPS18, RPS21, MATN1, SFMBT1, PNMA6A, BHMT2, C4B, DBI, KRT86, ADH1A, RPS11, BLVRB, CD2, MVK, CCNL2, RPL3, AOX1, CLPX, SLC31A1, PAQR7, UXS1, NIT1, ATP5F1C, CAMTA1,
SERF1A, EPRS1, IFNA17, SOAT1, SEC61A1, NXN, GALM, XDH, NTSR1, EEF1B2, ALDH7A1, HSD17B8, FUT2, PRPF19, AKT1, ACSL5, MRS2, PLPP2, PPP1R8, LYL1, GPT, MAP2K5, HIGD1C, EIF4A2, MOCOS,
POGK, TMEM37, OXSM, ISCU, PPP3R1, ACAA1, ATG7, RPS12, TECRL, EIF4A1, MAP3K1, NXNL2, HAGH, EIF5A2, FTO, EID2, RPS3, HSPB8, EMC3, CA9, ACOX3, PTGS1, PTGDR, TGM7, SOS1,
EEF2, TUB, GADD45G, DACT1, LAX1, PGC, AHCYL2, ERVW-1, PPA2, GSX1, PNPT1, CRPPA, IL16, GLYCTK, EPHB2, FEN1, OPN1LW, GIPC1, ARG2, TPM3, PYCR1, GGH, F9, PMEPA1, SUCO,
ARFIP2, AOC1, MPZ, GCSH, NRIP1, KRT3, UAP1, SLC38A5, EMG1, BHLHE40, FAU, GALE, TRNT1, C1S, CCS, RPS14, LAP3, PYDC1, PSORS1C2, BLVRA, EID1, PPP1R14A, ERV3-1, CHMP1A, TUBA3D,
ATP5PO, ERVFRD-1, ACSL4, SLC39A1, PMVK, EIF1, SUCLG2, AOC3, COX6B1, PHKA2, SQOR, CD1E, ENO1, CDIPT, CUL1, HADHB, CPEB1, RABGGTB, H4C7, BCR, TUBA3E, COPS2, GNAT2, TIMM17A, CDS2,
TUBAL3, CASP3, FBN1, CHML, FA2H, AGL, ACSL3, FADS2, ZNF644, TMBIM6, GPR161, SNRPA1, RPL18, FCER2, SRRT, NUS1, CHIT1, SMARCA2, HCFC1, PLPP3, H2BC3, TUBA1C, SCAI, H4C15, PLPBP,
MAPK3, IMMT, GTF3A, RHAG, H2AZ1, ACKR5, WIPI1, ACSBG1, PPP4R1, PRDX2, PFKL, TSFM, BATF, ASIC3, SEC14L1, SPINK1, GRID2, EIF1B, SP3, CDV3, AASS, ASRGL1, MT3, TREH, ZNF212,
RBKS, NAA35, CANX, P4HB, DDX5, SOS2, MLST8, NABP1, LY86, TUBA8, ADCY8, MMP10, CASR, AGFG1, H2BC4, BRD1, TMEM63C, TUBA1A, HSPA1B, GMPS, VDAC2, SUB1, SOD2, MAP2K2, MAF,
RAN, OPN1MW3, NAA30, RACK1, STIP1, H3-7, TRIM31, CEBPZ, CWC15, IDI1, SLC15A4, H3-4, BAG1, GUK1, LPCAT3, NLRX1, PGLYRP2, AKR1A1, ECHS1, TP53, FAM170A, GRID1, ATP5F1A, MTERF2, AHCYL1,
CTPS1, GART, PKLR, AK5, H2BC11, AGXT2, ATPAF1, SOAT2, TUBA4A, FMO1, CIAO2B, PCBD1, PDE6B, IL1B, IL6, CD1B, H2BC17, H3C7, ACHE, H3-3B, EIF5AL1, CPE, RREB1, SDHA, H3-5,
RNF7, MITF, PDHB, MCAT, HSPB3, DHRS4, TBX1, MUSK, MVD, HSPA2, NAT8, TFCP2, LARS2, PDF, MLXIPL, GZMM, ACSS2, IGSF8, MTERF3, SRSF1, PAICS, ARHGAP9, LRRFIP1, SLC4A1, SLC7A3,
CHIA, VARS2, JUN, HNF1A, CHKA, TNF, H2BK1, LRBA, H2BW1, H2BW2, H2BC12L, GMDS, CHPT1, SERPINA3, TCF20, H2BC13, H2BC18, CCNI, ICE2, H2BC9, H2BC14, H2BC26, MMP11, SEMA4F, H2BC1,
TPT1, H2BC15, FXN, TOMM40, AGPAT1, HAAO, AHSA1, LARS1, H2BC5, ACAA2, ITPK1, DENND2B, WIPF1, BCL2, AKR1B1, XPNPEP3, H2BC12, RAI1, PEBP1, SLC20A2, MAT2A, NISCH, ARSL, TUBA1B, COX11,
GBA1, UGT1A5, CLYBL, TRIM25, CFB, TPSAB1, KRT76, STUB1, PRTN3, MTOR, SPTLC1, SERPINA1, WHR1, LGALS1, MARS1, ADGRL3, ELL, ZNF335, TXNDC9, SUOX, ALG11, SORD, ANK1, CD1C, DYNLL1,
TNFRSF10B, TTC1, BMPR2, CCDC80, TMEM11, GNPDA1, UST, ANK2, REL, SARS1, WNK1, ACKR4, STOM, GP2, NDUFA9, VKORC1, CAMK4, VPS72, PNMA2, UGT1A3, PIP4K2A, COX15, HAO2, SARS2, DNTTIP2,
EPHX2, SCGB1D1, CD200, SLC1A5, CALU, CYP1A1, SPTLC2, ABI1, CAMLG, GFER, TPSB2, BIN1, UGT1A9, SMARCA4, CAMK2G, SCGB2A2, ELP6, CUTA, CHKB, TMCO1, FTH1, CREG1, UBA52, RPS6, BOLA1,
AARS1, TGFB1, SRC, FKBP1A, ISCA1, FBL, PDHX, NBR1, WWTR1, MSRB2, CD55, APP, TINAGL1, BAX, INPP1, SLC13A4, AGO2, ATP5MJ, CTSB, ENPP1, ABCB1, SLC25A5, CHCHD4, CD48, ATG3,
RCC1, P3H3, DEFB103A, SELENOI, CLDN1, GPT2, BCO2, NAA38, HEBP2, EMC6, TECR, FANCD2, PIK3CG, DDC, GAPDHS, SRPRA, CXADR, SPTLC3, DLAT, SLC11A2, VARS1, ABI2, PIK3CA, OPN4, KCTD11,
SRXN1, AMIGO1, MOSPD3, NGB, PIK3CB, RPE65, CUL4B, HSPBP1, HMOX2, TSPAN16, PLEK, TOP3A, CLSTN1, EVA1A, NME2, CREB3L4, GABARAP, CEL, RPTOR, ATP6V0C, FGB, PPIH, CAGE1, CTPS2, TPCN1,
RPL37, RARS2, SNTG2, CBLL1, DNAJC22, HRC, ABCC1, DR1, GAD1, RIPK2, PPIA, CYTIP, ZNF629, AURKAIP1, GPLD1, ADH1B, ABCE1, LPP, ZNF763, ABCA2, ZNF44, ZNF501, NACA2, ZNF436, KCNF1,
TXNDC17, SPPL2B, CYP51A1, MGAM, ACACA, TXN2, PREB, SLURP1, AKR1B10, TGDS, RGS12, NAA10, ZNF569, ASS1, NAB1, EGLN2, FBXO3, PRPS1L1, GSTZ1, TTPA, NDUFAB1, FAM20C, NADK2, KLK4, SLBP,
ATPAF2, WT1, RPS15A, HCCS, CIAO2A, ENTPD4, ENTPD8, IL17C, CACNB3, FLII, APEX2, TOMM20L, GCG, SEC14L4, MSRB1, FUS, HSBP1, REEP5, ATG10, ADCY4, HIF1A, RPS6KB2, RPS6KB1, EEF1D, GLRX3,
GRHPR, ENTPD3, PMPCA, CHEK2, HSD17B12, PAX6, ST8SIA4, SHC2, AWAT1, GTPBP4, YIPF2, APOA1, ATG12, TM2D2, GDF5, EIF4E, ANK3, TAX1BP3, UGT1A7, UGT1A8, NUTF2, MAPK1, ADH6, CES1, SOD1,
MAG, ACER3, NNT, NECTIN3, ATIC, SQLE, PYGB, RNASE8, RPS5, MND1, APEH, PAOX, ATP6V1A, QARS1, UBR5, SLC10A3, DHODH, C4BPA, XPR1, PON1, TMC6, CD163L1, DAO, FSD1, PNMA1,
EDC4, ATP5PB, UGT1A1, UGT2B11, PPBP, SENP3, SRP19, CALR3, COPB1, GLS2, MED28, PSMD4, GPAM, BMP1, UGT2B28, PIGP, PEX10, AOC2, NR3C2, RIT2, UGT1A10, BEST1, UGT2A3, UGT2B10, SAR1A
